Organism: Mus musculus
Source: Rat Genome Database disease ontology annotations
Evidence codes: IAGP association of genotype and phenotype; ISO sequence orthology

Genes annotated directly (3):
- Dnaaf3 (dynein, axonemal assembly factor 3): IAGP from MouseDO; ISO from CTD; ISO from OMIM; 1 more
- Dnah1 (dynein, axonemal, heavy chain 1): ISO from ClinVar PMID:25741868
- Tnni3 (troponin I, cardiac 3): ISO from ClinVar PMID:25741868

Disease: primary ciliary dyskinesia 2
A primary ciliary dyskinesia that is characterized by autosomal recessive inheritance with inner and outer dynein arm defect, otitis media, sinusitis, chronic cough, recurrent respiratory infections, and variable occurence of laterality defects and has material basis in homozygous mutation in the DNAAF3 gene on chromosome 19q13.
Identifier: DOID:0110626
Synonyms: CILD2; DNAAF3-RELATED CONDITION; primary ciliary dyskinesia 2, with or without situs inversus
Parent terms: is a primary ciliary dyskinesia
